COMPOUND 43 [PMID: 26751273]
Homo sapiens, DGIdb

Targets (5):
- S1PR4 (sphingosine-1-phosphate receptor 4): agonist; GuideToPharmacology
- S1PR1 (sphingosine-1-phosphate receptor 1): agonist; GuideToPharmacology
- S1PR3 (sphingosine-1-phosphate receptor 3): agonist; GuideToPharmacology
- S1PR5 (sphingosine-1-phosphate receptor 5): agonist; GuideToPharmacology
- S1PR2 (sphingosine-1-phosphate receptor 2): agonist; GuideToPharmacology
